Organism: Bos taurus
Source: Gene Ontology annotations
Aspect: biological process
Evidence codes: IEA electronic annotation

Genes annotated directly (1):
- KDF1 (keratinocyte differentiation factor 1): involved in, IEA

GO term: limb epidermis development
The process whose specific outcome is the progression of the epidermis of the limb over time, from its formation to the mature structure. The limb epidermis is the outer epithelial layer of the limb, it is a complex stratified squamous epithelium.
Identifier: GO:0060887
Parent terms: is a skin epidermis development; part of limb development
